Organism: Rattus norvegicus
Source: miEAA, GO Annotations indirect mature

microRNAs (2):
- rno-miR-195-5p
- rno-miR-181a-5p

microRNA set: protein tetramerization (GO:0051262)
